PMC7064093-CAM4-9-2085-s001.docx-0-ACVR1B ACVR1B
Homo sapiens, Enrichr library Rummagene kinases

Study: PMC7064093
Set type: gene sets mined from supplementary tables of open-access papers
Resource: https://rummagene.com/

Genes (21):
- ARAF (A-Raf proto-oncogene, serine/threonine kinase)
- BRAF (B-Raf proto-oncogene, serine/threonine kinase)
- CCND3 (cyclin D3)
- CDKN2A (cyclin dependent kinase inhibitor 2A)
- CTNNB1 (catenin beta 1)
- DPYD (dihydropyrimidine dehydrogenase)
- ERCC1 (ERCC excision repair 1, endonuclease non-catalytic subunit)
- FGFR1 (fibroblast growth factor receptor 1)
- GNA11 (G protein subunit alpha 11)
- HRAS (HRas proto-oncogene, GTPase)
- JAK3 (Janus kinase 3)
- KRAS (KRas proto-oncogene, GTPase)
- MET (MET proto-oncogene, receptor tyrosine kinase)
- MTOR (mechanistic target of rapamycin kinase)
- NOTCH1 (notch receptor 1)
- PDGFRA (platelet derived growth factor receptor alpha)
- PPM1E (protein phosphatase, Mg2+/Mn2+ dependent 1E)
- RHOA (ras homolog family member A)
- SMARCA4 (SWI/SNF related BAF chromatin remodeling complex subunit ATPase 4)
- TEKT4 (tektin 4)
- U2AF1 (U2 small nuclear RNA auxiliary factor 1)
